kinase activator activity
Homo sapiens, miEAA, miRPathDB GO Molecular function mature

microRNAs (20):
- hsa-miR-548e-3p
- hsa-miR-3115
- hsa-miR-27b-3p
- hsa-miR-133b
- hsa-let-7g-3p
- hsa-miR-1915-5p
- hsa-miR-1343-5p
- hsa-miR-639
- hsa-miR-27a-3p
- hsa-miR-19a-3p
- hsa-miR-4700-3p
- hsa-miR-1276
- hsa-miR-3150a-3p
- hsa-miR-422a
- hsa-miR-4732-5p
- hsa-miR-490-5p
- hsa-let-7c-3p
- hsa-miR-6763-5p
- hsa-miR-4304
- hsa-miR-939-5p
